# PMC7991738 F1

Organism: Homo sapiens
Source: Enrichr library PFOCR Pathways 2023
Set type: genes read from a pathway figure of a published paper
Resource: https://pfocr.wikipathways.org/

Genes (9):
- ANO9 (anoctamin 9)
- CEP120 (centrosomal protein 120)
- CFTR (CF transmembrane conductance regulator)
- CLCN2 (chloride voltage-gated channel 2)
- CLIC1 (CLIC family member 1)
- CNTRL (centriolin)
- LRRC8A (leucine rich repeat containing 8 VRAC subunit A)
- SPAST (spastin)
- TLR2 (toll like receptor 2)

Study: PMC7991738
